OPCML (Homo sapiens): relations recorded in MSigDB transcription factor motif sets

OPCML has its expression controlled by EBF2; FOXO4; LEF1; MECOM; MEF2A; MYB; MYOD1; POU1F1; POU2F1; RELA; REPIN1; SRY; TFAP4.